Organism: Homo sapiens
Source: MSigDB 2026.2.Hs, GO biological process

Members (372):
HPGDS PPARG HSD17B8 FAAH2 ELOVL4 UGT1A6 NDUFAB1 PEX13 MGST3 SIRT1 ABHD1 LEP EDN2 ABCD1 UGT1A3 CEACAM1 PNPLA8 GIP ACADVL PCCB GPIHBP1 AVPR1A ACACA HAO2 ACOX3
PPARA ACSL5 GSTA1 KAT2B CYP2E1 IL1B SGPL1 PNLIPRP2 GGT5 AASDH ETFDH ALOX15B TNFRSF1A ALKBH7 SIGMAR1 MTLN AKT2 HACD3 ASAH1 CRAT FAAH CYP2F1 ADH7 ADH5 ACOT12
UGT1A4 AKR1B1 PTGR3 C1QTNF9B ACBD4 CYP2C18 FABP3 EPHX1 GSTM2 CRYL1 CPT1B CROT HSD17B4 ACOT7 AUH CYP2C8 ACSM2A MFSD2A PTGS1 CYP4Z1 PLA2G4C AIG1 GHSR PLA2G10 AKT1
ACSS1 PDK1 HACD1 CYP3A4 LPIN2 HAO1 ETFA SLC27A5 CYP4F8 SOX9 CYP7A1 LPIN3 THEM4 APOA4 HSD17B12 AOAH CD74 ETFBKMT COP1 HSD17B10 FADS3 PDK4 TECR PECR CYP1B1
PLA2G2F ACSL3 LPIN1 EHHADH PNLIPRP3 UGT1A8 ACAT1 MSMO1 SLC27A2 ACACB CPT1A CYP2U1 ACOT2 PHYH ABCD4 SIRT4 NUDT19 PLA2G1B ACSBG1 ASAH2 PER2 FASN DECR2 TECRL NR1H3
ENSG00000293349 ABCB11 MIR132 APOC1 CES2 ACOT11 FA2H GSTP1 CPT1C PNLIPRP1 CYP4F3 UGT1A7 CYP4A22 SLC22A13 LPL PRXL2B HPGD ACOT6 MIR33A NR1H2 KIF12 GGT1 MIR342 DBI DGAT2
LIPT2 CYP2D6 PTGR2 ACAA1 ABHD6 ACADS CD36 MGLL ADIPOR1 ETFB ELOVL3 ANGPTL3 SCD CYP2A13 ALOX5 ACAD9 AMACR HADH APOC3 ABCD2 XBP1 PDK2 ERLIN1 ANGPTL4 MLXIPL
PPARD HACD2 ACAA2 LIPC DCAF5 EDN1 MIR182 MLYCD UGT1A10 CYP2S1 ELOVL1 PNPLA3 BRCA1 CYP2C19 MIR766 LPGAT1 ELOVL5 PTGIS SLC45A3 ECI2 AVP AKR1C1 MIF DAGLB TRIB3
PLA2G4D CYP4F2 PTGR1 ACSM3 FABP2 MIR30C1 ACOX2 PLAA ALOX12 NCOR1 LONP2 PDK3 ALOX12B CYP2A7 PLIN5 TYSND1 MIR204 ACBD7 PTGES MID1IP1 SCP2 PDPR ACOT8 HACL2 ACBD5
POR CYP2A6 ABHD12 CYP1A1 CES1 PLA2G4B ACADL ACADSB TWIST1 FADS1 SCD5 CTHRC1 FADS6 ACSF2 HADHB ACSS2 AKR1C4 MCAT ACSL4 ERLIN2 ACSL6 ACADM PIBF1 UBR4 BCKDK
PCCA MCEE FABP5 PM20D1 ACSM1 PTGES2 CYGB PEX2 PTGDS CYP4A11 ADTRP SLC25A17 SLC27A6 PNLIP GCDH SIRT2 MIR96 CYP2B6 NME1 MECR APPL2 GSTM1 LIAS SLC27A3 SLC27A4
PTGES3 IRS1 CYP1A2 LTC4S C1QTNF9 ACLY ABCD3 GPX1 PPARGC1A ECHDC3 ADH4 GSTM4 APOA5 CYP2J2 CBR1 ACSM5 EIF6 ECH1 PGK1 BDH2 PEDS1 OLAH CYP4B1 ABHD2 CYP2D7
PDP1 ACSBG2 TPK1 ACAT2 ELOVL2 MIR185 ACSL1 IRS2 GPX4 OXSM MIR548P ACAD11 ACSM6 AKR1C2 APOC2 ALOXE3 PLA2G3 ECHS1 ACSM4 FADS2B ACOX1 CYP4F12 TMEM135 ADIPOQ ECHDC1
AKR1C3 ABHD3 FADS2 CBR4 IVD CPT2 ACOT1 UGT1A9 GDF15 CYP2C9 TBXAS1 ACOT4 SLC27A1 INS ALOX15 HACL1 ECHDC2 DAGLA PTGS2 ACSF3 NAAA CYP4V2 HTD2 ACAD10 ADIPOR2
CYP4F11 PLA2G15 LIPG AWAT1 ACOT9 WDTC1 ELOVL7 ACSM2B PANK2 HADHA DEGS1 HACD4 PRKAG2 ACOXL ECI1 DECR1 KLHL25 BAAT UGT1A1 ELOVL6 CAV1 PLA2G4A

Set: GOBP_FATTY_ACID_METABOLIC_PROCESS
fatty acid metabolic process
Exact source: GO:0006631
